Organism: Danio rerio
Source: Alliance of Genome Resources disease annotations
Evidence codes: IEA electronic annotation

Associated genes (8):
- mbl2 (mannose binding lectin 2): marker via orthology, IEA based on SFTPD (Hsa)
- sftpbb (surfactant protein Bb): marker via orthology, IEA based on SFTPB (Hsa) | implicated via orthology, IEA based on SFTPB (Hsa)
- sftpba (surfactant protein Ba): marker via orthology, IEA based on SFTPB (Hsa) | implicated via orthology, IEA based on SFTPB (Hsa)
- ccl35.1 (chemokine (C-C motif) ligand 35, duplicate 1): marker via orthology, IEA based on CCL4 (Hsa)
- csf2rb (colony stimulating factor 2 receptor subunit beta): implicated via orthology, IEA based on CSF2RB (Hsa), Csf2rb (Mmu)
- ccl35.2 (chemokine (C-C motif) ligand 35, duplicate 2): marker via orthology, IEA based on CCL4 (Hsa)
- abca3b (ATP binding cassette subfamily A member 3b): implicated via orthology, IEA based on ABCA3 (Hsa), Abca3 (Mmu)
- mars1 (methionyl-tRNA synthetase 1): implicated via orthology, IEA based on MES1 (Sce)

Disease: pulmonary alveolar proteinosis
A lung disease that is characterized by abnormal accumulation of surfactant occurs within the alveoli, interfering with gas exchange.
Identifier: DOID:12120
Synonyms: Pulmonary Alveolar Proteinoses
Parent terms: is a lung disease
